negative regulation of neuron differentiation
Homo sapiens, Harmonizome dataset GO Biological Process Annotations 2023

Any process that stops, prevents, or reduces the frequency, rate or extent of neuron differentiation. (Gene Ontology, GO_0045665)

Link: http://amigo.geneontology.org/amigo/term/GO_0045665
Set type: biological process
Association: gene-biological process associations from curated gene annotations
Measurement: association by literature curation

Genes (24):
DTX1, SIX3, CNTN4, DLL1, CALR, SOX9, REST, DLX1, MED1, EIF2AK4, GSK3B, SOX2, HES5, RMP64, ASCL1, BMP7, HEY1, B2M, DISP3, HES1, DLX2, POU4F2, SOX3, TUNAR
